Organism: Homo sapiens
Source: miEAA, GO Annotations indirect mature

microRNAs (1):
- hsa-miR-335-5p

microRNA set: corticotrophin-releasing factor receptor activity (GO:0015056)
